# ZNF665 (zinc finger protein 665)

Organism: Homo sapiens
Source: ChEA3 tissue library, all tissues
Content: genes co-expressed with the factor in samples of this tissue

Co-expressed genes (300):
HMGB1P39, PCDHA4, RP11-586D19.1, C2orf92, ZBTB8B, RP11-307A17.2, DMRT2, TSLIG3C, CA5A, AP4S1, DAND5, ZNF556, TCF23, ZNF793, ZNF713, C4orf36, FAM221A, SLC60A2, USHBP1, CLN3, C5AR2, SPC25, PKD1L2, MPV17L, MORN3,
CNEP1R1, CMB9-22P13.1, TRIM73, CTD-2521M24.4, MCF2L2, SLC25A16, ZBTB8A, ADAMTS4, HCAR1, RP11-2I17.1, BCAS4, SLC9A4, RP11-15G8.1, HERC2P5, PEX26, RP11-331G2.6, ZBTB25, RPS6KA5, NPFFR1, CFAP97D1, OPHN1, YWHAQP5, CATSPERG, CCNB3P1, TAF8,
HERC2P8, ABC7-42404400C24.1, HINFP, C2orf81, OLA1P3, AC156455.2, GABPB2, SLC25A45, AC110926.4, WDR12, RAD51C, RP11-286N22.8, SPACA6, RP11-804M7.1, AL354828.2, ZNF347, MAPKAPK5, RP5-1000K24.2, TTC7B, ZNF70, FAM227A, SLC35E3, GTF2IRD2, AP006285.1, AP006285.2,
CYP3A43, RP1-152L7.8, IZUMO2, SAG, TMEM266, TCEANC2, CNR2, OPRD1, PDE6A, XPNPEP3, TMEM213, CRX, AC004953.1, ZNF674, ZNF774, C15orf40, FGF22, IDO2, FAAP24, ZNF383, P2RX5-TAX1BP3, ZNF273, RP3-499B10.3, ZNF716, OR7D2,
RP11-566K19.12, PRR19, PDE4C, LRRC57, AL353898.1, GEMIN6, SLC29A4, CMC2, RPLP0P2, AC016712.1, AC073065.3, SCAND2P, CYP27C1, RP11-229P13.2, ORC4, AC000367.1, ZNF26, PCDHB1, ZNF726, OPA3, METTL21A, CYSLTR1, CTC-281F24.3, CRPPA, MTND4P30,
F2RL3, SHE, DISP2, UBXN2A, ATP1A4, NUGGC, ZNF785, AC073551.1, SPRYD4, COX6B2, SLC36A2, RASGRP3, TLCD2, ACBD7, ZNF891, AP1M1, DMBT1L1, AC010886.2, ZNF440, MANSC1, MTFMT, CATSPER2, ZKSCAN3, KIF6, OLA1P2,
NMNAT1, BTBD7P1, FBXO27, PCDHGA8, RP5-1063M23.3, TMEM192, CCDC122, LRRC36, RAD51D, SLC26A8, DOCK8-AS1, ZNF843, BNIP3P37, TRIM72, PMS1, EIF3EP2, ABHD1, USP8, PTGES3L, ZNF99, WTIP, PDZD7, ADRA1A, RP11-44D5.1, HELB,
C1orf167, ZNF283, ZNF382, EBPL, ASB18, RP11-809N15.3, RP11-153M7.3, PCDHA9, ZNF445, KLHL33, CNKSR3, CYB5R5, AP003068.18, RPL7P41, STPG1, COX18, MOGAT3, CABP4, VWA5B1, LRMDA, ZNF506, MYCBPAP, WDPCP, AFMID, MKRN9P,
ZNF835, TMEM212, TRMT10B, ZNF431, STRC, SLC27A5, RP11-111M22.2, RP11-153I24.5, AC083899.1, FTO, RPS6P20, FUT2, ZNF396, AGBL4, CA5B, GRM6, RP1L1, ZNF527, METTL2B, PGBD4, CTD-2206N4.4, HYPK, RP11-44F14.1, RP11-349N19.2, CHST12,
RP5-961K14.2, GNRHR2, PAAF1, ZNF470, AC012454.4, RP11-648O15.1, KCTD19, ADGRD2, TOGARAM2, MRPS17P1, EFCAB11, ZNF8, PLA2G2C, IFT22, HRH4, INMT, FBXO48, TMPRSS11BNL, MPLKIP, C1orf146, CRYBB2P1, CFAP92, ADAMTSL3, YIPF4, CEACAM22P,
HAP1, GPR82, AGO3, DHODH, NIFKP4, TMEM68, RP11-583F2.1, TBXA2R, RPAIN, NCMAP, HTN1, ZNF530, RDH13, TSPAN10, RPS26P52, KCNG4, KB-1980E6.2, AC074019.2, DRC8, ZNF829, CDKL5, ZNF486, ZNF850, RP11-382D8.5, RP11-473P24.2,
KIAA1210, ZDHHC24, CTD-2245F17.3, ASB3, LYRM2, LRTOMT, IHO1, WNT9B, ELOCP33, RHBG, RP11-339B9.1, IGHVII-30-43, KIR3DX1, BCL2L15, RP11-515E23.1, RP4-701O16.5, SRARP, STOML1, MYO15A, SPINK9, ZNF568, RP11-624J6.2, MRPL42, ABCB9, CFAP74
